Organism: Mus musculus
Source: Gene Ontology annotations
Aspect: molecular function
Evidence codes: ISO sequence orthology

Genes annotated directly (1):
- Il6ra (interleukin 6 receptor, alpha): enables, ISO

GO term: ciliary neurotrophic factor binding
Binding to the cytokine ciliary neurotrophic factor.
Identifier: GO:0070119
Synonyms: CNTF binding
Parent terms: is a cytokine binding
